Gene set: GOBP_OTOLITH_DEVELOPMENT
Species: Mus musculus
Database: MSigDB 2026.2.Mm, GO biological process
Description: otolith development
Exact source: GO:0048840

Members (15):
- Bloc1s6 (biogenesis of lysosomal organelles complex-1, subunit 6, pallidin)
- Ap3d1 (adaptor-related protein complex 3, delta 1 subunit)
- Otol1 (otolin 1)
- Lrig1 (leucine-rich repeats and immunoglobulin-like domains 1)
- Slc30a4 (solute carrier family 30 (zinc transporter), member 4)
- Atg5 (autophagy related 5)
- Ttc39c (tetratricopeptide repeat domain 39C)
- Otop1 (otopetrin 1)
- Oc90 (otoconin 90)
- Lrig3 (leucine-rich repeats and immunoglobulin-like domains 3)
- Nox3 (NADPH oxidase 3)
- Atp2b2 (ATPase, Ca++ transporting, plasma membrane 2)
- Atg4b (autophagy related 4B, cysteine peptidase)
- Bloc1s5 (biogenesis of lysosomal organelles complex-1, subunit 5, muted)
- Slc44a4 (solute carrier family 44, member 4)
